Organism: Homo sapiens
Source: TISSUES (Jensen lab), knowledge channel; confidence from 1 to 5
Aspect: BrendaTissueOBO

Genes annotated directly (1):
- DEFB1 (defensin beta 1): confidence 4, UniProtKB-RC

Term: vagina
A canal in a female mammal that leads from the uterus to the external orifice of the genital canal.
Identifier: BTO:0000243
Parent terms: is a internal female genital organ
